Set: 17304354-Table6s
Species: Homo sapiens
Database: Harmonizome dataset GeneSigDB Published Gene Signatures
Study: PMID:17304354
Link: http://genesigdb.org/genesigdb/signaturedetail.jsp?signatureId=17304354-Table6s
Set type: PubMedID
Association: gene-PubMedID associations by PubMedID of publication reporting gene signature
Measurement: association by data aggregation

Genes (79):
BCL10 CBX4 CCNL1 CD69 CHD2 CLK1 CNOT6L CREM CSRNP1 DDX24 DNAJB6 DUSP2 DUSP8 DYNLL2 EIF1 EIF5 EPC1 FBXO33 FOXP1 GADD45A GADD45B H3-3B HAUS3 HECA HIPK1
HSPA14 IFRD1 ING3 IRF2BP2 IRS2 ITPKB JMJD1C JMY JOSD1 JUN JUND KLF10 KLF6 MAFF MAP3K8 MGAT4A MKNK2 MOAP1 MYLIP NR4A2 NR4A3 PCIF1 PDE4D PELI1 PER1
PIGA PPP1R15A PTP4A1 RASGEF1B RGCC RLF RNF103 RNF139 RORA RSRC2 SBDS SERTAD1 SETD2 STK17B TAGAP THAP2 TIPARP TMX4 TNFAIP3 TOB1 TP53INP2 WIPF1 YPEL5 ZBTB10 ZBTB24
ZFAND2A ZFAND5 ZMYM2 ZNF331
